holoprosencephaly
Danio rerio, Alliance of Genome Resources disease annotations

A congenital nervous system abnormality characterized by failed or incomplete separation of the forebrain early in gestation; it is accompanied by a spectrum of characteristic craniofacial anomalies.

Identifier: DOID:4621
Synonyms: alobar holoprosencephalies; alobar holoprosencephaly; arhinencephalies; Arhinencephaly; DeMyer sequence; Holoprosencephalies
Parent terms: is a chromosomal disease; is a syndrome; is a congenital nervous system abnormality; is a Agenesis of Corpus Callosum; is a Multiple Abnormalities; is a Craniofacial Abnormalities
Child terms with annotated genes: agnathia-otocephaly complex (4); chromosome 1q41-q42 deletion syndrome (2); Holoprosencephaly 13, X-linked (2); holoprosencephaly 12 (1); holoprosencephaly 2 (2); holoprosencephaly 9 (2); holoprosencephaly 3 (2); holoprosencephaly 7 (1); holoprosencephaly 11 (1); holoprosencephaly 5 (2); holoprosencephaly 4 (1)
Evidence codes: IEA electronic annotation; TAS traceable author statement

Associated genes (18):
- cyp26a1 (cytochrome P450 family 26 subfamily A member 1): implicated, TAS (rw716) PMID:17998248
- nosip (nitric oxide synthase interacting protein): implicated via orthology, IEA based on Nosip (Mmu)
- pgap1 (post-GPI attachment to proteins inositol deacylase 1): implicated via orthology, IEA based on Pgap1 (Mmu)
- pign (phosphatidylinositol glycan anchor biosynthesis, class N): implicated via orthology, IEA based on Pign (Mmu)
- plch1 (phospholipase C, eta 1): implicated via orthology, IEA based on PLCH1 (Hsa)
- ptch1 (patched 1): implicated via orthology, IEA based on PTCH1 (Hsa)
- shha (sonic hedgehog signaling molecule a): implicated via orthology, IEA based on SHH (Hsa)
- shhb (sonic hedgehog signaling molecule b): implicated via orthology, IEA based on SHH (Hsa)
- six3a (SIX homeobox 3a): implicated via orthology, IEA based on SIX3 (Hsa)
- six3b (SIX homeobox 3b): implicated via orthology, IEA based on SIX3 (Hsa)
- tgif1 (TGFB-induced factor homeobox 1): implicated, TAS PMID:17998248 | implicated via orthology, IEA based on TGIF1 (Hsa)
- zic1 (zic family member 1 (odd-paired homolog, Drosophila)): implicated via orthology, IEA based on ref-2 (Cel)
- zic2a (zic family member 2 (odd-paired homolog, Drosophila), a): implicated via orthology, IEA based on ZIC2 (Hsa), ref-2 (Cel)
- zic2b (zic family member 2 (odd-paired homolog, Drosophila) b): implicated via orthology, IEA based on ZIC2 (Hsa), ref-2 (Cel)
- zic3 (zic family member 3 heterotaxy 1 (odd-paired homolog, Drosophila)): implicated via orthology, IEA based on ref-2 (Cel)
- zic4 (zic family member 4): implicated via orthology, IEA based on ref-2 (Cel)
- zic5 (Zic family zinc finger 5): implicated via orthology, IEA based on ref-2 (Cel)
- zic6 (zic family member 6): implicated via orthology, IEA based on ref-2 (Cel)

Further genes annotated to more specific terms (12):
cnot1, stag2b, gli2b, foxh1, stag2a, gli2a, prrx1b, tp53bp2a, trappc10, prrx1a, tp53bp2b, cdon
